Organism: Gallus gallus
Source: Gene Ontology annotations
Aspect: biological process
Evidence codes: IEA electronic annotation; ISS sequence or structural similarity

Genes annotated directly (4):
- LEPR (leptin receptor): involved in, IEA
- NPR2 (natriuretic peptide receptor 2): involved in, IEA
- TSKU (tsukushi, small leucine rich proteoglycan): involved in, ISS
- OSTN (osteocrin): involved in, IEA

Further genes annotated to more specific terms (12):
A0A8V0ZYL9, ANXA2, ATF2, CER1, CTDSPL2, DDR2, FBLN5, NPPC, SDC3, SHH, SOX9, STC1

GO term: bone growth
The increase in size or mass of a bone that contributes to the shaping of that bone.
Identifier: GO:0098868
Parent terms: is a organ growth; part of bone development
Child terms with annotated genes: endochondral bone growth (13); intramembranous bone growth (1)
